Organism: Homo sapiens
Source: TFLink, small- and large-scale evidence (part 2 of 4)

Targets, continued:
TGFB3, PRKAG1, SLC35F2, ACSL1, PKP3, ZNF718, PCDHGA3, SULT2B1, BATF2, DAW1, FLOT1, RNF157, TRPS1, PDZK1IP1, VNN1, SMIM30, TSNAX, CENPS-CORT, ADGRD2, CFAP161, SCTR, CD82, USP13, MEIS2, PRKRIP1,
ALX3, POLR3D, DENND4A, SEC16B, SOX15, CYB5R1, SHANK2, CCDC140, LYRM2, LPGAT1, HSPH1, TPI1, FZD1, ZNF598, CHCHD6, RRP15, PPP1R3E, CKAP4, EEPD1, KLK4, ZIK1, PEX6, HOXD1, RHOG, GRAMD2B,
DBF4, DOHH, RCOR3, COQ9, SLC22A1, NUBP2, DNAJC28, SLC39A13, MYOM1, PLEKHG1, TOMM40L, MFAP4, PTK2, AXIN1, SNCG, LGALS1, SPAG16, DFFA, RIMKLA, ALKBH4, MMP11, CDC26, KATNAL2, EOMES, CDH8,
HECW1, ZMAT2, ATG14, SLC9D1, ZBED8L, UBXN2A, ZNF788P, MBD5, TBCE, CALCOCO2, CHCHD5, KIF18A, NEURL4, PTTG1, ZNF576, VWA5B2, ZNF519, SRSF11, RAD52, PACSIN3, ESR1, MAST4, ZNF441, ORC3, ST6GALNAC4,
CCL25, KRT6B, TSG101, MKNK2, AKR1B15, PJA2, MRPL17, EML4, LRRK1, METRN, PODXL, TTL, ZNF154, HCN1, NANOG, ALDH3B1, DLG4, NACA, OXR1, LIN28B, APOBEC1, ZNF90, PAF1, RBBP5, CPT1A,
DCAF4, ATOH1, CD320, TRAV6, GUK1, PLOD2, SNX24, TNIP1, COQ8A, GGA1, ZNF691, USP7, ZNF831, PLCG2, ARHGAP42, TIAM1, HMOX2, CSTF3, ATP5ME, NRARP, ASPSCR1, TSPAN8, TOR1AIP1, FAM43B, CUL5,
RPL23A, ANXA2R, DMAC2, MARK3, GZMK, LRATD2, WDR4, EFNA3, FOXD3, FRAT1, TMPO, SLC26A8, NUP43, S100A4, MBD1, SNRNP48, PIK3CG, TRAF6, RGS16, ABHD17C, NIF3L1, CTH, DDX54, GLRA1, PNLIPRP1,
DDX39B, TMEM25, FA2H, TIGD5, ETV1, ADPRHL1, SLC44A2, EMC4, SRRM1, CFAP20DC, TULP3, KCNJ8, TREM1, EVI2B, BRF1, PLEKHO2, IMPG1, SNRNP40, TIMM9, STRAP, BATF3, NUDT8, STK4, FAM117A, RTN4IP1,
GRM8, NT5DC2, PGRMC2, PCLO, RPL4, PRDM10, SPATA17, CCDC167, ENPP3, CHAMP1, RBMS1, SGK3, TAOK1, SAXO1, MAPKAPK3, SFRP4, DCBLD2, ATP2A3, INO80B, SKA2, APOM, GOSR1, DR1, STMN2, PDCD2L,
RHPN1, TMT1A, GATB, ZNF318, SPIC, NDUFB8, FBXO7, PSMD2, AGO2, INSM2, MPV17L2, PPP1R16A, KLHL42, IFT88, JAK3, H2AC21, TIRAP, MELK, ZCRB1, HAX1, SDCCAG8, SCGB2A1, L3MBTL2, ARID1B, CMPK2,
N4BP1, SLCO6A1, ANKZF1, MAGEB4, SMARCC1, GPATCH8, IQCK, ZFAND3, DUSP12, HMGB1, SHOC2, PPP2R5A, TMEM9B, PTRH2, CUTA, TXNRD2, KRT80, ALG11, KIF27, FCRL3, TAFA1, TEX10, GIMAP2, SLC35F5, NEURL1B,
SLC35D2, CHRM3, TRPM1, TMEM202, UQCC3, APCS, H2BC13, TRMT1, THAP2, KANK1, KYNU, DYNLRB1, CLCN6, AFTPH, TEAD2, ARHGEF25, EFNA1, WSB1, LDAH, IL23A, OR51T1, EGF, RPP30, UBQLN1, RPS25,
TRDMT1, TXLNA, RBM19, FGF19, SLC16A8, SH3KBP1, TPRA1, TNFRSF11B, ZNF233, DBI, IBA57, ZC3H18, CDC123, GMNN, NR4A2, FUS, CEACAM16, SEPTIN6, RRM2B, TMX1, CADPS2, GRM7, JAM2, IL1RAP, PPCDC,
RAB7B, CFAP410, BACE1, ZSCAN25, ERC1, COL10A1, ECSIT, NUMBL, CORO6, TMEM125, MCFD2, HOXB3, RGS12, FOXO3, MFHAS1, BMP2K, SLC24A2, CHD2, DHX16, TET1, TBC1D23, SIRAL1, HVCN1, SLC25A26, CFAP69,
ATG10, SH2D6, AOPEP, MED10, EXOSC5, POP5, H1-1, FOXA2, KCTD10, GPR156, HTR3A, RAD1, WDR70, SLC7A6, ACOX1, ALS2, CATSPERB, KDELR2, SAMD9, VWA1, NADSYN1, TTC14, SLC30A5, IRF4, PLSCR2,
MRE11, HSPA4, ZNF24, KCNJ10, ZDHHC12, SLC25A37, TPX2, TUB, CRACR2B, APBA1, SLC12A4, RPS18, CYTH1, RNASE3, TEFM, GIMAP5, RAVER1, SCN4A, GMPR, LTN1, BTBD16, GFOD2, RAB40C, PTGR2, FKBP10,
C1QL4, CDYL, MAP3K9, KLHL41, ZNF669, RACGAP1, LRRC69, NLRC3, FAM110A, ARHGEF2, BTRC, EDEM1, HSD17B4, HADHB, DNMBP, NCAPG, CFAP65, PACRG, UBE2S, CMC4, LGR6, GTF3C1, NOCT, PALM2AKAP2, C1QB,
BBS1, HSF1, PROX1, INKA1, PSMD9, CETN3, PDK2, ANXA2, FAM178B, CEP15, ST3GAL4, HSPA1A, ARHGAP26, TMEM170B, PIGM, CCDC122, ENOX1, FKBP2, ATP6V0C, CLPX, GLI2, ABHD6, TMEM123, OPRM1, WASF1,
CDR2, FGF5, NHERF4, CCNA2, SIGLEC6, ZNF141, LDAF1, ZNF30, CSRNP2, LPP, TTC8, ATP8B3, TRAPPC1, ENTR1, RNASEH2C, KIAA0232, ZNF674, SNURF, BICC1, VPS35, BMPR1B, PITX1, ZFP90, TOMM22, SYT12,
COPS7B, PHF13, FRZB, TACC2, CD109, FOXO6, ATPAF1, FOXN3, ARHGEF19, APOL2, RECK, ROCK2, PFN1, FLCN, COPS3, IL1A, ACVR1B, MSC, MN1, MRPL37, IGFBP7, ZNF280C, ACOT13, SERPINE1, WWC1,
NGFR, CATSPERD, MUC1, SP5, WNT2B, NAA80, ARFGEF3, PCDH17, MTX2, ZNF710, CIMIP7, ERMARD, BAG1, ARHGAP17, SLC68A1, TSPAN16, IGF2BP2, HEATR5A, ADAT1, CLEC7A, DLG1, HS3ST3B1, DAAM1, CNKSR3, ATN1,
BRI3BP, CKAP2L, PRNT, KCTD8, PA2G4, ZNF529, IGSF22, TOM1L2, PEF1, ITPR3, HINT1, NCS1, AGR3, ENO4, MYO1A, TRAJ40, UFSP2, CCDC50, ZNF528, PPP6R2, C8G, DNAJC2, TSPYL1, MAPK9, LCORL,
SPAG7, GPR180, POLH, CC2D1B, AP2S1, ALDH18A1, UBR1, LRMDA, TMEM67, ESS2, ZDHHC14, TNK2, NOC4L, HTATSF1, PPID, ISL2, UBE2B, DOCK8, EEIG1, PIP4P1, CSMD3, TMEM253, RSPO4, ENOSF1, SLC12A9,
PRPF18, LGALSL, TMEM167B, C11orf71, PDXP, BMPR1A, GARIN5A, DCT, CYSTM1, NFKBIA, SH3PXD2B, FAM168A, ZNF8, CCDC6, MTMR9, MYCL, TMEM192, EYA2, DNAJC1, SCG5, SERPINB8, MTRNR2L1, LEKR1, ATG7, TMEM41B,
USP53, PISD, MAPK10, PPP1R3C, KRI1, WIPI2, PHYHD1, TRIM24, EEIG2, DPH3, ATG2B, ZG16B, RABGAP1, SLITRK4, FBXO39, CCDC134, RPS12, ERFE, PUM1, MT1G, SLC17A6, NARS2, HM13, HMBOX1, ERCC4,
PDIK1L, ARRDC1, PATE2, S100A1, CD2, C1orf94, GULP1, IFITM2, ZCWPW1, PRPS1, EME1, EGLN1, HMGN2, KCTD20, NFIL3, TMEM94, PINLYP, PFDN6, SRRD, SEL1L2, ADCY10, RYR2, PSD3, IRF2BPL, NARS1,
RNF220, COPG1, HOXC9, GGT7, R3HCC1L, HSDL2, PTS, IKBIP, NBPF1, KLHL36, PCDHGA2, SPPL2A, PAICS, IGLV5-52, PXMP4, CALM2, TMEM184C, CRYBA2, PLPPR1, URGCP, CSNK1G2, RERG, MAP2K2, DPY30, ITGAV,
RAMP1, TFAP2A, ZBED11, POT1, TRAF3IP2, ZNF146, CYB561, ARHGAP40, UBE3C, OTUD5, DCP1B, MT-CO1, SMC1B, ZNF41, KLKB1, SOHLH2, PKP2, ZNF169, ACOT7, RBBP8NL, GOLGA6L4, RPS5, SRSF1, PHLPP1, BCAT2,
SAMD3, ADAMTS20, ZNF431, FLVCR1, HBS1L, PITPNB, FDFT1, OSMR, R3HDM4, POU3F3, H1-4, ZNHIT6, OPN4, RNMT, ZER1, EXOSC4, RASGEF1B, SOWAHC, TRAJ29, SETMAR, TFB1M, PHF14, DDX5, WWP2, FPGS,
PMM2, FBXW5, UQCC5, TPO, METTL17, DENND2B, GABRA6, ZC3HAV1, RAB33A, SREBF1, PENK, MRPS9, FAM53B, ONECUT1, PRRG3, DDOST, LSM2, MEIS1, TTC7A, CASTOR1, STRADA, PBDC1, PIK3C2B, TTC39B, PHB2,
ZNF266, MRPS33, CELF4, UTP4, MITD1, C1D, SATL1, TFG, STON2, HK1, ZNF558, ZNF564, RRAS2, DMRTA1, DNAJC3, THUMPD1, ACCS, MINAR1, GINS4, SERINC5, MED1, PPP1R26, HDHD2, KCNK10, PCDHA12,
RTN2, SEC24A, TMEM71, GNAT1, FGD6, CSGALNACT1, AIP, TJP2, PLAU, KEL, RIC1, ZFAND6, WASHC5, KLHDC9, APBB3, VCAN, TCEAL9, ZSWIM7, PDLIM5, DYRK1A, SAE1, FBXL5, ADPRM, CCDC34, ITGA2,
GCNT2, GAS1, NOL3, CHN2, CLCN7, ACYP2, PRDM11, FGF11, STXBP6, PPTC7, ZNF286A, PPP2R3A, SLC37A3, GMNC, KLHL3, RAD51AP2, DPAGT1, FBXW9, IPO5, ECHS1, REM2, AGPAT1, ANAPC10, TMCC1, LRIT3,
NPFFR2, IL4R, ARHGEF11, RDH11, TRIB3, RPS20, EXOC5, PNLDC1, SLC25A28, SLC3A2, PWWP2A, OR52N2, CFTR, SLC10A2, ATF2, ZFTA, DAPK3, PCLAF, TIGD2, TMEM114, FOXL2, MID1, PCDH11X, SEM1, ADAM21,
NIP7, GARNL3, YOD1, MECP2, TSNAX-DISC1, SPTLC2, HCRTR2, BAAT, AP4E1, PPP1R11, SIPA1, NAT14, FAT4, ACIN1, DDX25, STK17A, KLHL8, SNAPC3, PRDM1, DONSON, PTPN14, SKIL, REELD1, GALNT14, FANCD2,
ZNF546, ESYT2, EXOC4, SLC13A3, MYO9B, CCDC146, CDX2, XRCC5, RBSN, MOB3B, MEX3C, CIITA, PIGN, CLVS1, POLM, BZW2, TBC1D1, SAMD15, GMFB, SLC52A2, GNAI1, USP14, KRABD4, KDM4C, COL9A2,
MTLN, KRIT1, TMEM219, SLC38A11, HNRNPL, SNAPIN, DYRK4, PRSS35, ZC3H11A, LRCH3, FERD3L, SPOCD1, TRMT1L, C1RL, AP1S2, LMBRD1, ZNF750, EPHX4, ITGB5, ADH4, DNAJB7, DORIP1, PTP4A2, YKT6, ABCA6,
C9orf43, ZNF625-ZNF20, YJU2B, SPNS2, LGALS3BP, AKNAD1, CCDC88C, AGAP3, MED13, UBE2L6, TRAPPC12, HADHA, UBE3D, PIK3C3, ZNF561, SLC16A2, CAMK1G, TMEM242, NCK1, ITIH2, SH2D5, VPS39, FHIP1B, HNRNPK, CRY1,
SERF2, FJX1, CLDN11, FOXG1, ZNF197, CRYBG1, DISC1, ARPP21, PLAC8, PPIP5K2, CELSR1, PLEKHG3, DNAL1, EIF3B, PNPLA5, GJA5, JPT2, POLD4, LYN, ID2, PAK3, GHR, PRRG1, CNGB3, LIAS,
TM4SF4, SERP1, ZNF649, UGT3A2, PYROXD1, TRAP1, GPBP1, S100A6, ARF3, STK10, HAVCR2, DNAH6, P2RX5, HNRNPU, BRPF3, HGS, CYP51A1, OLFM1, UBP1, P2RX2, FKBP7, PPIL4, KIAA1671, KLHL28, THBD,
ZNF696, CPNE8, RYBP, MRPL41, ZBTB39, TG, SEMA4D, FAM111A, RSRC1, DTL, ASCC1, ACSF3, HDAC7, VWA8, ZNF544, USP49, TCERG1, CCDC142, YIPF4, AFMID, DUSP10, ROGDI, DPY19L3, GDPD5, MYD88,
BCKDK, FAT1, MYO6, NFKBIB, GCH1, ARPC2, MEGF9, REV1, LHX2, VAPA, CDK8, ZNF212, HPCAL1, HSPA14, ADARB2, CRTC3, LTBR, WDR48, FBF1, SPIN3, TNFRSF11A, RP1, IARS1, SEC24B, LMBR1L,
RSPH6A, DIABLO, ERMAP, C10orf120, ACAD11, ENO3, ABHD12B, YTHDC2, MRPL39, CLCA4, TXNDC15, SDE2, SSR1, PET117, BCAT1, RAB5B, FBLIM1, CLCN5, LIN9, TRAJ41, CNIH4, MAP3K7CL, C19orf81, ICAM5, PRKG1,
CCDC141, RBMXL1, ARHGEF10L, ZNF468, CTNNBL1, TTC23, ABCB7, MOGAT2, SKAP1, ETFRF1, ZNF354A, ACVR1C, POFUT4, NGLY1, H2BC9, EIF3D, TECR, FBH1, TSPAN6, CYP20A1, NMU, GFPT2, OPN5, CHCHD1, CCDC148,
ADGRA3, GTF3A, DERL2, YPEL2, CBLL1, USP30, ZNF367, PDLIM1, TIMM8B, OSGIN2, SPA17, LAMA2, DEDD2, MAGI1, RNF130, PZP, ARHGAP22, SYTL5, RNF141, PCBP1, CCDC69, NAAA, ZNF407, TMEM215, TAX1BP1,
SDS, TRAJ31, UPF2, ERP44, SFTPD, MYO1C, COPE, UPF1, TMED8, SND1, IDH3A, ZDHHC13, TMEM230, SETD3, SLC12A6, SPARCL1, GGPS1, LUM, CHTOP, LUC7L, PROK2, B4GALT3, STAG3, PRDM14, EMC8,
ERC2, CSF1R, CHRM2, ODF4, SLC25A45, APEX1, ADGRF2P, MARF1, FAM13C, ALDH1B1, SLC38A10, CITED4, SLC39A3, POLR1D, SDHAF3, MAP1B, KATNIP, GFI1B, AKAP12, FAXC, C2CD3, IRS2, GMCL1, FBXL13, MTFP1,
DNAAF8, SFRP2, TRAF2, ZNF317, CUZD1, SOBP, PSMG2, CCDC25, AKR1E2, SARAF, NAA60, SPIRE2, ZPLD1, CCDC38, RHOJ, LGR5, PRPF31, LCMT1, RAB22A, ATP7B, TKFC, FOCAD, PAK4, SERPINH1, IFIT3,
LACTB, STT3B, ANKRD13A, SANBR, PTPN1, TMEM117, MCF2L, SYS1, ZFP64, TMEM63A, PNO1, POLD1, ZBTB2, HSD17B1, MRPL30, TTC16, MAST2, TXNL1, LSM14A, KDM2B, SYT2, PGM2, IMPDH2, ZNF611, PTCHD4,
SHC2, COX6A2, CREB3L2, INSM1, BFSP1, NETO1, BTK, BUB3, BCL11B, IKZF3, KLHL27, SNRK, WDR73, KRTAP23-1, FSAF1, ZNF841, TMED7, SP110, TFAP2D, CD6, ZNF195, CENPW, AK5, TAF10, CPOX,
SERPINB7, VTA1, CAPNS1, MRPL20, GPR161, TTC9, ACVR2A, TPD52L2, NR3C2, RPUSD4, SYNE2, VPS53, GTPBP10, HEBP2, MT-ND2, MGA, SNAPC5, ZMYM6, C8orf48, KCNK2, PDK1, CSNK1G3, IQGAP1, ABCA3, NDUFB2,
NCF2, POLR2H, ATP6V0A4, ARHGAP11B, NEUROD1, USH2A, ARGLU1, PLK4, ZNF433, HECTD2, METTL6, SLC25A30, ENPP4, LONRF2, ARID5B, OVCA2, GPR19, PRKCI, SMIM10L2B, AVL9, CRYZ, TRIP6, TTC33, PLEKHB2, LRRC9,
CXorf58, NOA1, HDIP1, FGF14, UGGT1, POMT2, KIF2A, FOLR3, COX7A2L, ZMIZ2, UBE2Q1, ZDBF2, NUBPL, ZNF416, ZNF449, GRB2, EFCAB5, LIMA1, NAV3, CENPL, NPHP1, SUPT20H, DNAJA2, DPP4, SLC38A9,
SREK1, ZSWIM6, THADA, GLTP, LYSET, LRRIQ3, HIPK3, MBTPS1, BLCAP, CREB5, TK2, MPEG1, ANK2, MAPKBP1, CKB, MTMR8, DEPDC4, TOR2A, ABCC6, NEUROG2, TMEM213, MED11, TANGO6, NUDT18, MECR,
COMMD7, DIPK1C, TMED1, SNX14, BEST1, E2F6, TLE5, SLCO3A1, EBLN1, ZBED10P, PLAAT1, RPL21, OR51E2, AJUBA, ASH2L, IL12RB1, CYB5R3, LPAR3, BCHE, LRRC40, MRPL16, NDE1, NLGN1, ABI2, TUBB2B,
RASSF9, FABP3, SLC22A15, CEP295, AIRIM, MAPT, ANLN, ZNF440, ZBTB18, TP53TG5, TRPM8, UFM1, CX3CL1, EMP1, ANKRD36B, SMCHD1, IER5, MOGS, FLOT2, PNISR, EHMT2, ERO1B, POLE, ANKS1B, BAP1,
AMN1, ORMDL1, NCAM1, BLACE, PNRC2, TMEM150C, FYCO1, RNF5, RPS16, RALYL, TNS3, RELL1, FLYWCH1, CARNMT1, ZBED3, DDX17, ZNF239, BECN1, KTN1, HEPACAM, AARS1, AXL, EEF1G, ZFAT, PDE7A,
SESN1, SUN1, MAFG, RPL3, PLCH1, UHRF2, MISFA, FHL1, SLTM, SFXN2, TOR1A, CCNT1, PARP11, NOLC1, TPK1, NCAPG2, CAPRIN2, TMPRSS5, ODR4, ID3, ZNF563, ADNP, PRPF40A, INTS2, CDK5RAP2,
SH2B3, ZNRD2, REV3L, VASH2, RPLP1, BOD1, IFITM3, AATF, BMPR2, WDR59, NAP1L1, ELAVL3, LSM10, NDC80, RNF13, SLC60A1, KASH5, RCOR1, PTCD2, PDHA1, DDX19B, ISLR2, LETM2, MPZL2, MCM2,
ZSWIM8, TLE6, EHF, BLOC1S5-TXNDC5, CELSR3, PSMB3, ANAPC15, MPHOSPH6, ARL15, CDH9, KIF13A, FES, STYK1, MRC1, MKRN1, MFF, HSPA9, DNAJC10, PAFAH1B2, CRIP2, ERG, PSME4, SP1, SEC61A2, CD34,
TNFRSF19, GTF3C4, RFC5, RPS17, ERCC6L, EPB41L2, ARHGEF17, NKX3-1, TAF8, ALKAL2, FKRP, XPO1, TBL1X, CRYAB, TRIM39, SALL3, SLC39A7, CATSPERE, CPZ, SATB2, MB, HR, TSLIG3B, H2BC5, SMAD2,
PGC, NIBAN3, SLC25A25, RHOA, UBE2Z, SLC25A6, MAP7D1, CSNK1A1, CRMP1, MED13L, LPAR4, ZNF7, TSPAN10, BCO2, LMO7, ARF4, HACL1, ATP1B2, C5orf22, SLC43A2, AP5Z1, TFPI, IMMP2L, VPS72, CDIPT,
MAPRE3, DENND11, PPP2R5E, TMEM45A, PAQR3, RAB30, ZNF800, NHLH1, KLRC4, NAP1L2, KIN, RNF34, SIK3, CASD1, GAPDH, FAM9C, KIDINS220, HIRA, AMN, ZNF155, PLBD2, CNNM4, ZNF775, HERPUD1, DNASE1L3,
TUBA1A, NDRG4, PCDH19, HSPE1, DPYSL2, RNF103, DRC1, VCP, IFT81, HS6ST2, LARP7, RNASEK, TUSC2, DCLRE1B, PHTF1, PNMA1, CIB1, ACTR10, SH3GL1, MED12L, SLC22A13, SEC22C, ZNF33B, NLGN2, ATMIN,
ZNF432, SLC26A4, SFT2D1, NUP54, EIF4A1, TM9SF2, NTRK3, SPINK5, EXOSC9, MON1A, DNAL4, PICK1, CCHCR1, SPAST, THSD4, SYT10, TLN1, TNKS, CHMP5, PICALM, MSR1, MARK1, ARMH4, IAH1, LZTFL1,
EML2, CASP8, NDUFC1, CSTF1, ACKR3, RPL29, AARS2, CPNE4, B2M, ATP1A1, PAAT, CTIF, CASP6, SPINT1, ZBTB20, NR1H4, DCAF1, DUT, BPTF, ERCC1, XAB2, RTEL1-TNFRSF6B, SEC62, GPN2, ADGRL1,
CCAR1, GPC6, FGB, TOMM7, SMIM10L1, COQ7, LPIN1, CAND1, C1GALT1C1, COX17, OR4F6, ABCC10, CUL2, HSD17B7, ZHX1-C8orf76, TMEM178B, HHLA2, COPS7A, ZNF140, ZBTB8B, BRMS1, CHI3L2, PLIN1, CFDP1, MAB21L1,
UGGT2, ADGRE5, VPS37A, TMEM92, LCP2, ELMOD1, TKTL2, OLA1, P2RX6, HPS4, PGCKA1, RBM23, USP42, MAN1A2, PKIA, LTO1, DDX59, TRMT2A, THAP1, ARL13B, ZNF548, POGLUT3, SRRM2, ADCK1, POLR1F,
NUP35, JTB, EVI5L, ABHD15, GDAP2, TRMT10A, NEUROG3, TMEM220, ZNF865, ACO2, CSTF2T, ALKBH1, TIMM21, FCHO2, AK2, PRKCE, ARL5A, EFCAB6, WFDC2, MYO15B, DCUN1D3, MCF2L2, SOWAHD, SENP3, CDC23,
MEOX1, TCEANC2, CCDC159, TFF3, NDUFA12, TRNAU1AP, RNF144A, ABRAXAS1, RSPH4A, PDE10A, TCF4, CFAP92, SCD, PPIL3, ZNF638, CRISPLD1, SFTPA2, KCNMB4, AKAP6, KANSL2, RBM25, MCM6, DCAF16, HADH, RPS23,
AHCYL1, SIGLEC7, TBC1D20, FTCDNL1, TSN, PREX1, DDX19A, TXLNG, BTBD17, KCTD19, CHADL, FAM20A, TM2D2, ARSB, THOP1, EPDR1, USP34, IRF2BP2, TARS2, SLC25A32, ACTL6B, GNG2, PARK7, ADGB, EDC3,
AGTPBP1, EDNRB, CRYGD, BSCL2, MMADHC, SLC66A1LP, NECAB3, TLE3, FZR1, TNFSF11, TBC1D9, POC1A, PIAS4, MIR9-1HG, MTRES1, DMTN, LCE1C, ANXA7, KCTD4, CMKLR1, NR5A2, APOL1, PCIF1, SNX27, ZNF613,
DHX38, CNTRL, SLIT3, LRP10, ENTPD2, SAMD13, ARL8B, RAB25, CLDN16, MYL11, MTO1, USP48, RIC3, GTF2A2, DRC9, RO60, SLC30A7, SLFNL1, STAT4, PKMYT1, DGAT2, NSG1, MMP10, PRSS12, PDE4C,
AAMDC, LRRC4C, SF3B6, S100B, SHFL, PPFIBP2, KRTAP13-2, ALCAM, DNMT3A, APOO, CLN3, H2AZ1, HSPA13, FOXA1, DNAJC24, IZUMO1, APOOL, DNAAF1, SFXN3, U2SURP, PXYLP1, OGA, MED18, DLGAP2, CUL1,
PSMD3, LDB2, RCCD1, NFATC2IP, SYCE3, SV2C, EID1, TMEM68, EEF1A1, LRPPRC, KRTAP5-5, LYRM1, ERH, RBFOX1, ABCB6, NR2C2AP, SNX12, WDR47, SRRM5, KDM3A, POU2F1, TAX1BP3, SLC16A9, TYRP1, METTL18,
SLC4A1AP, CELF1, EGLN2, SPNS1, POLR3F, ATP7A, SIPA1L1, ZNF827, KCTD14, GANAB, GREB1L, TPGS1, PARP2, NEIL1, DNLZ, MRPL12, LIX1L, OR5A2, GPATCH2L, H2AC7, EED, ANKRD11, CREB3, RBP1, SMAD4,
CENPX, SERBP1, S1PR2, CD52, HEATR3, TRADD, TOR4A, KIAA1143, MEIOB, ZNF880, SACK1D, ZCCHC24, SPEN, TCTN2, EVA1C, EXPH5, PSMD13, JUN, ITPK1, ERGIC2, COX7A2, TAOK2, NAB1, METTL3, RPL18,
TRIM41, ZNF768, NCEH1, CHMP2A, NSMCE2, TAF4, AURKAIP1, MEX3B, INCENP, TMEM190, WRAP53, BSG, ARHGAP19, EFS, ALB, FUNDC1, FEZF1, ATAT1, TXNL4B, IFNGR2, SNAPC4, TRBV2, FER, MAP2K7, DEPDC1B,
SLMAP, ACE2, GOLGA8A, PLA2G15, GABARAP, ZNF772, DENND6A, ATP6AP2, GGACT, OR14A16, ILF2, ZNF483, TMEM135, LIG1, PDCL, TRIM47, SLA, ATP6V1G2-DDX39B, TMEM126B, UQCRB, HELQ, NTN1, SELENOP, LOC400499, ADAMTS18,
C9orf85, MGARP, RBKS, ACSL4, ACAP2, SLC4A8, PSEN1, WASL, SCN3A, URM1, MAB21L2, SLC6A6, RPL15, KLK12, CCNH, PLRG1, FILIP1L, OR10AD1, LRRC20, ADGRG1, FBXW7, GTPBP3, TMPRSS11F, CXCR4, RMC1,
COX19, MRS2, TMCC3, TOP1, HLA-DMA, CLK2, MYO1B, KATNAL1, GJA9, PRMT9, B4GALT6, PLIN5, ARMH1, HNRNPA0, ZNF236, SYCE1L, ATAD3B, ARL6IP6, POMP, FIS1, PSMD8, RPS3, METTL23, FADS2, WSCD1,
TTF1, BAMBI, CACNA1A, FBXO21, MAGOHB, C1orf74, FBXW11, NOTO, LRRIQ1, SPPL2B, CENPF, PBXIP1, DNASE1L1, TNIK, TNFSF10, KGD4, PRIMPOL, DNAJC25-GNG10, NUAK1, PAMR1, PACSIN2, PLOD3, HARS2, REG3A, TMEM52B,
SENP8, LEF1, REN, GARIN1B, ADD1, FBXL12, VIPAS39, RSRC2, EPHB2, CTHRC1, SMAP2, MXI1, SDK1, TBX22, HMGXB4, PKHD1, PLA2R1, BLMH, DYNLRB2, SAR1A, ETHE1, EHMT1, ADGRL4, SSBP4, DPH1,
THAP7, KCNAB1, MKLN1, PTGIS, AURKB, ABLIM2, PRR27, PRMT5, VPS50, TMEM106A, TMEM216, ESRP1, SPRYD4, OXCT1, LRBA, POLG2, TFAM, FTHL17, R3HDM1, ARPC1B, C16orf46, VSIR, S100A13, ELAVL1, RC3H2,
BIRC6, CCP110, LY6K, ACTR5, PMP2, HMSD, STIP1, CSTB, TPST2, QRICH1, MUTYH, PTGES3, NAA40, PPP1R18, LSM11, ING3, SNX33, HSPB1, SRSF8, TSLIG1, TEX261, DPP9, CSNK1E, PI4K2A, FTL,
PTPRE, ATF7IP2, CDS2, SH3BP4, TNFSF12, EVC2, CASP2, GPC2, SUCNR1, MOSPD3, TMEM138, CLUL1, LNX2, C6orf89, RPL10A, MPC1, GRWD1, DNAJC16, GARS1, HNRNPM, GLYR1, HOXA1, KCNF1, CUL4A, VASH1,
MAN1B1, EPB41, CFAP97D2, ZNF331, MYBL1, NME4, TMED10, PMS1, CBY1, NOVA1, KANSL1L, MRPL34, CRIP1, POLA2, GSTO2, KDM1B, GABPB2, JSRP1, PLIN2, TMEM278, SNX30, RPS3A, FOXI2, PRSS50, PPM1D,
KIF16B, XIAP, TMEM35A, USP24, PLEKHJ1, KRT18, ZNF280D, TGIF1, POU3F1, TIMCC, PDLIM4, PSMD14, PLD3, CMBL, ANAPC7, RHBDD3, ZDHHC7, RPS13, SASS6, LRP2BP, ASMTL, EGR4, KLHL5, KLK11, LMNB1,
THOC2, RPL18A, EYA4, PCCA, MIS18A, PCDH1, SLC2A8, RNF208, FFAR4, HEBP1, PLEKHA3, WDR83OS, NUSAP1, RPL7A, CCDC126, XPNPEP1, LHX3, VRK3, C1orf50, SERGEF, IGHMBP2, FBXO8, SNAP29, GPR141, PACS2,
RPSA, XRN1, SUGP1, TRAV22, ADI1, TRAPPC6A, ARK2N, BRD2, TAF5, BATF, SLC1A4, SNX8, ESPL1, ATP11B, OR8S1, FAM177A1, SPRING, SETD4, F13A1, LDLRAD4, FAM149B1, PITPNC1, NEU1, KCNC3, GALE,
NUP50, PSTK, CCDC90B, GSK3A, SLC24A1, NANP, CLRN3, TMPRSS15, CDK19, SUMF1, ZBTB33, OR5F1, ZRANB3, FNTB, MYDGF, IARS2, TMCO6, C5orf58, ZNF3, DHX30, NIFK, FGGY, KLHDC8A, AP2A1, RALB,
TMEM196, TM4SF18, RNASEH2B, ZFYVE19, DNAAF5, ARFGAP1, WDR93, PCDH10, LAMP5, H2BC14, DPCD, UMPS, UBXN2B, PANK2, COTL1, OR13C2, TTBK2, KLHL34, RHOV, MYLK, GAN, ANXA1, SMIM19, GPR162, MAP2K4,
NRG1, PIM2, CCNJL, YPEL1, MED4, METTL26, GNL3, NEBL, PAQR6, REXO5, A1CF, PDLIM2, SLC14A1, GLCE, BHLHE22, MOV10L1, UQCRC2, CLCN2, UGT1A5, CETN1, MAP3K5, GOLGA1, ZBTB40, ZCCHC4, SORT1,
PPP1R10, ALG14, DNMT3L, PYROXD2, TTLL4, CC2D2A, SELENOI, KIZ, GAREM1, PBX4, MRPL9, BBLN, SLC39A1, GTF2B, FOSB, DCK, RPP38, ATXN1, GDPGP1, SDC2, PEPD, OBSCN-AS1, EIF4E3, SOAT1, FOXN2,
GHDC, C12orf56, ULBP2, ICAM1, PIF1, COL17A1, LARGE2, LRP12, RABGGTB, CACNB3, CBLC, BRPF1, KRR1, CHEK2, ENGASE, EVL, ZNF337, DDX31, ZNF474, ATP5PF, POLR1E, TESK1, DHX9, SLC6A4, UIMC1,
ARMC5, PEG10, PIGU, EPHB3, SMIM20, ENY2, DOCK10, MYMX, IL4I1, C2CD4D, HS3ST5, PPY, OR52N5, MTRNR2L8, C6orf62, RTN4RL1, NRXN3, CRIPAK, HUNK, THRAP3, ZKSCAN8, SRP14, FHIT, OSGEPL1, DTX1,
LMF2, ARL10, ASAP3, HTD2, NDUFS3, SLC43A1, IRF3, KIFC1, SEMA3D, IGLV3-19, NRP2, NDUFV1, RSU1, KNCN, PDS5B, YWHAE, OXLD1, CFLAR, TMEM273, LNPEP, ADAMTS3, ZNF391, JUP, SLC41A3, SLC15A2,
PGBD4, TENT5B, RHPN2, SPAAR, KERA, ERAP1, MACO1, ADCY9, CCND2, MC4R, GAS7, C22orf23, PERP, NDRG3, INSYN2A, RNF14, DDX4, UTP6, PPA2, DHX36, HSPD1, SPRR2A, MAP3K1, SECISBP2, SMURF2,
STX18, LRRC36, ILK, FAM216A, SLC15A4, R3HDM2, DRG2, HNRNPF, DUSP26, SLC25A39, TAF7, NIPAL3, G2E3, TBL2, ANKRD40, DKK1, RGS10, ADGRF1, ANKRD65, MX2, PCDH18, CHD7, COPS2, CAAP1, KIF21A,
NOX4, EVC, P4HA2, CMTM3, SRFBP1, TRAJ21, PTP4A1, GALNT8, CFAP119, API5, INMT-MINDY4, RPS27, CHAC1, ZBTB37, ZNF491, NUP62CL, LDHC, SDHC, OR2A14, SYTL2, GNB1L, RFX1, SINHCAF, MRPL43, PHACTR3,
MRPL52, DAOA, HAT1, PLK2, ASGR2, PRAG1, CARD10, GALM, DRAXIN, OR56B1, SOX12, DTNBP1, PIERCE2, LEO1, FRRS1, RASAL3, CCDC121, ZNF701, RAD9B, THAP11, MAMDC4, DDRGK1, SEPTIN10, TFPT, REXO1,
C6orf132, TRAV26-2, PARD6A, NUMA1, KRTAP19-7, RAB29, ZNRF3, KBTBD3, LRRC55, ZNF597, SHLD1, PLPPR2, WDR38, HINT3, PUS3, ARX, CCDC181, OR4F15, AHSA2P, NF1, ANKHD1-EIF4EBP3, BEND3, C9, SLCO1B3, TANK,
C14orf119, YIF1A, FAM151B, TRAV40, RNF151, NCBP1, KLHDC7A, PCDHB2, GPC3, CEP295NL, CHSY1, ETFA, SACM1L, RPAIN, RAB3A, PRKAR2B, NAA38, CSRP1, ERVK3-1, HACD3, PPP1R35, GASK1A, CIMAP3, HIRIP3, BTBD8,
ARHGAP29, PBLD, OS9, VSTM2L, GNAI2, SOS1, G6PD, NINJ2, BRAF, PPARGC1B, SLC25A35, MRPL45, TTC39C, PLXNA2, PRPF38B, GPX2, DKC1, MICU2, TMEM250, RRAGB, RNF126, NECAP1, CCDC8, DISP1, MALT1,
ZMYND19, HIP1, DENND1B, GDI2, ECHDC2, GPR108, DCLRE1C, YME1L1, CIAO3, KPNB1, ZC3H15, JKAMP, CCDC43, WWP1, TRBV24-1, OCC1, ASRGL1, SBK2, TRIM55, NMT1, CEP85, WDR26, CDCA7L, EGR2, TMEM108,
IL31RA, HMX1, NECTIN1, TSR2, ABI3BP, DNAJB1, ANP32E, AKR1C3, SNAI1, SEC22A, KIF11, FCF1, PCDH7, TSPYL2, PCBP2, MORC3, RHOBTB3, TMC1, TTYH3, SCAF11, PDAP1, SELENOK, REPS2, PRKACA, ABHD5,
PPOX, POLR2K, DNAJC30, LGI1, PSMG1, SCLT1, ADCY3, S100A10, DNAJC22, LOXL1, MAPK1, ZNF777, CEBPG, GHSR, RGS9BP, NEFH, BBIP1, RASSF2, ALG5, LANCL1, SERINC1, PGAP3, SH2D2A, CD96, HNRNPC,
TSPYL4, ARAP2, DHX57, GLIPR1L2, GNPTAB, SRP68, S100A14, SCAMP1, CORO2B, ZNF133, RNF25, CALM1, SPRY1, COX15, ABHD14A-ACY1, HDGF, ICAM4, AHR, ZNF621, TMPPE, SHARPIN, SKIC3, SMC4, UTP11, PLCXD1,
RNF133, KLRB1, PNCK, SEPTIN8, EZH2, BNIP3L, CAPN15, LRRC70, C11orf86, CGB2, SNAI2, TUBB, DPM1, PIGL, CCDC85C, PRKAR1A, ZNF83, TMEM245, EYA1, ASB1, PTPN23, KBTBD7, COQ3, MOB3C, ARCN1,
ADIPOR2, PHPT1, SF1, TICRR, HHIP, KCNA2, DEUP1, MYOF, KRTAP19-8, PRKAB2, COX6B1, NFIB, PLK3, UBE3B, CEP55, GYS1, UMODL1, POLD3, UBXN7, PTH, FGF17, SCARB1, ARPC5, SLC51B, ID1,
TRAC, TSLIG2, RHBDD1, TUBA1B, EBF4, HEPH, CDK5RAP1, SLF2, GIGYF1, ADAMTS17, ARHGAP11A, ERCC3, IQCF6, ERP29, TMEM126A, VPS13C, NANOGP8, DHPS, CRIPTO, C6orf118, KANSL3, GNRH1, TADA3, MOB4, TMEM187,
DNALI1, TOMM20, CLYBL, ZNF790, CATSPERQ, STRIP2, TRAPPC9, RNF8, TIGD6, APOBEC3H, CMPK1, ABCC11, IL7R, RBL1, TGS1, CD40, LRRC3, HERC6, CEP68, NUDT3, ASAH2B, DDX51, UTP3, TLCD1, OR6C74,
RSPO2, STEAP2, ANAPC5, BABAM2, KYAT3, GPR135, ERN2, KHSRP, SLC27A3, CARHSP1, RHO, MTF2, POMGNT2, PSMA1, POU6F2, ZNF780B, ANGEL1, ZCCHC10, TRAF4, EXOG, MUCL1, LMNTD1, REG4, PAPSS2, FLNA,
EDNRA, DOCK8-AS1, CLDND1, SIGMAR1, MED19, VCF1, OR52K1, KCNK16, MXD1, SCG3, GFRA2, CLSPN, PURB, ATP6AP1, UQCR11, ARHGAP27, EXTL1, CALCRL, SELENOH, TRAF5, USP6NL, IFT27, UBASH3B, ST7, KIF14,
CLEC2D, PCID2, MED12, CHRNE, CYP4F11, ZNF443, PHB1, MEA1, CIMIP2C, CIAO1, GPANK1, C1QL2, ZDHHC17, AASDH, NFRKB, VANGL1, HMGCS1, SMIM8, MAK16, TENM4, IKBKB, MRPS28, PLEKHA8, MRFAP1L1, ZFYVE16,
PEX16, RPL27A, PTPRH, GNA12, VRTN, GLYATL1, ATP6V0B, CAPN8, C12orf43, USP28, MAD2L1, BLOC1S6, CASTOR3P, WDR20, SIRPG, GANC, MTFR1, ZNF221, SOCS4, C15orf62, UBFD1, DTD1, TBC1D17, SEMA3C, CNOT7,
KLHL6, BIRC2, CAPN10, TMEM160, ZSCAN31, ZZEF1, TMEM154, LBR, CEP170, BTBD18, GNPDA2, TEF, BLVRB, HNF4G, RPS19BP1, TOGARAM1, CES3, DSPP, RAPGEF3, ABHD17B, H3C1, C1orf87, FAM185A, NFE2L1, GCSH,
PRPF39, KMO, EGFLAM, CLDN23, ZNF778, PANO1, OLAH, ADGRG6, NEUROD6, SEMA6C, MINK1, CNN1, CFAP251, DRAM2, YEATS4, P3H4, TPRKB, EXOC3L1, C19orf53, IQGAP3, SPEM1, CEP78, ARFGEF2, LRRC59, DNA2,
TOB1, ZNF761, ANKEF1, HPF1, PIK3R2, KLHL26, PHKB, HNRNPH2, ADAM17, ACTMAP, VPS54, TMEM201, DNPEP, KCNA1, TMEM127, THSD8, NCOR2, PPP4R3A, TMEM176B, CXCL5, KCNH4, UBA1, RABL3, TRBV13, ELANE,
UBR3, RFC1, B3GNT5, NCDN, PAK6, ST3GAL3, KIAA0825, ADAMTS16, RCHY1, SGCZ, LETMD1, TATDN2, FAM219A, SLC11A2, ALKBH6, STRADB, DNAJC27, CDC27, METAP2, LIMK1, GRK6, AKAP7, DTWD1, CDV3, ZNF408,
TAF1D, GNG11, EME2, RPS4Y1, GATM, ZUP1, EPHA6, AFF1, UBE3A, NRBF2, ATP1B3, CDK15, RPP40, TMEM161A, MARCHF6, CFAP96, ZNF559, MARCHF3, CRIPT, PHLDA3, FMN1, MAP3K8, FKBP3, ZMYM3, RUBCNL,
PIGO, FXR1, MTR, CHML, CTXND1, ERICH3, CENPA, KLF13, RFWD3, POLG, ZNF48, STX4, SPDL1, SELENOM, AP2B1, ASIC3, NLE1, ATP6V0D2, AP2A2, ASPN, TOP3B, TMEM183A, CLEC16A, VCPKMT, POLR3G,
ZNF551, RAB35, TMEM141, SUOX, RPS6KA2, VPS26C, CDH6, USP45, CTXN2, PSMD6, YDJC, SUB1, ZNF578, DUS2, ATP6V1H, DHFR2, ZCCHC8, C5orf15, ZNF565, CD274, LPCAT4, SEC11C, MPLKIP, SLC67A2, NDUFA7

Transcription factor: SOX2 (SRY-box transcription factor 2)
